Organism: Caenorhabditis elegans
Source: WormEnrichr library GO Cellular Component AutoRIF
Set type: genes linked to the term through PubMed papers that mention both

Genes (18):
- glp-1 (glp-1/Notch intracellular domain)
- rme-6 (Receptor-mediated endocytosis protein 6)
- sec-16A.1 (Protein transport protein sec-16A.1)
- ric-19 (Resistance to inhibitors of cholinesterase protein 19)
- rme-4 (UDENN domain-containing protein)
- rab-7 (Ras-related protein Rab-7a)
- hal-3 (uncharacterized protein)
- sec-23 (Protein transport protein SEC23)
- rab-5 (small monomeric GTPase)
- dnj-25 (J domain-containing protein)
- tbc-8 (Rab GTPase-activating protein tbc-8)
- rme-2 (EGF-like domain-containing protein)
- tfg-1 (Protein tfg-1)
- ehs-1 (Eps15 (endocytosis protein) Homologous Sequence)
- rme-1 (Dynamin-type G domain-containing protein)
- rab-35 (Ras-related protein Rab-35)
- dyn-1 (Dynamin)
- rme-8 (J domain-containing protein)

Gene list: coated vesicle (GO:0030135)
